GO term: intestinal cholesterol absorption
Species: Xenopus tropicalis
Database: Gene Ontology annotations
Description: Uptake of cholesterol into the blood by absorption from the small intestine.
Identifier: GO:0030299
Parent terms: is a intestinal lipid absorption; part of lipid digestion
Aspect: biological process
Evidence codes: IBA biological aspect of ancestor

Genes annotated directly (2):
- npc1l1 (NPC1 like 1): involved in, IBA
- npc1 (NPC intracellular cholesterol transporter 1): involved in, IBA
